vertebral anomalies and variable endocrine and T-cell dysfunction
Homo sapiens, GenCC gene-disease validity submissions

Identifier: MONDO:0032607

Genes (1):
- TBX2 (T-box transcription factor 2): limited (autosomal dominant, Ambry Genetics); limited (autosomal dominant, Illumina) PMID:24130849 PMID:28579578; strong (autosomal dominant, Labcorp Genetics (formerly Invitae)) PMID:21271665 PMID:28459839; moderate (autosomal dominant, PanelApp Australia) PMID:20635360 PMID:23727221; 1 more
